Compounds and their targets, DGIdb
Organism: Homo sapiens

ENAVATUZUMAB: TNFRSF12A (agonist; ChEMBL, TTD)
BAFF: TNFRSF13B (GuideToPharmacology); TNFRSF17 (GuideToPharmacology); TNFRSF13C (GuideToPharmacology)
LYMPHORAD: TNFRSF13B (TdgClinicalTrial); TNFRSF13C (TdgClinicalTrial); TNFRSF17 (TdgClinicalTrial)
IANALUMAB: TNFRSF13C (antibody, binder; ChEMBL, GuideToPharmacology, TTD)
B AND T LYMPHOCYTE ATTENUATOR: TNFRSF14 (GuideToPharmacology)
LIGHT: TNFRSF14 (GuideToPharmacology); LTBR (GuideToPharmacology)
APRIL: TNFRSF17 (GuideToPharmacology)
BCMA CAR T cells: TNFRSF17 (TTD)
P-BCMA-101 CAR-T cells: TNFRSF17 (TTD)
CAR-BCMA T cell: TNFRSF17 (TTD)
BCMA CAR-T: TNFRSF17 (TTD)
BCMA nanobody CAR-T cells: TNFRSF17 (TTD)
ANTI-BCMA CAR T CELLS PREPARATION: TNFRSF17 (TTD)
BCMA-CART: TNFRSF17 (TTD)
CAR-T cells targeting BCMA: TNFRSF17 (TTD)
LCAR-B4822M CAR-T Cell: TNFRSF17 (TTD)
AUTOLOGOUS ANTI-BCMA-CAR-4-1BB-CD3ZETA-EXPRESSING T-CELLS C-CAR088: TNFRSF17 (TTD)
CILTACABTAGENE AUTOLEUCEL: TNFRSF17 (TTD)
AUTOLOGOUS ANTI-BCMA-CAR-MRNA-TRANSFECTED CD8+ T-LYMPHOCYTES: TNFRSF17 (TTD)
AUTOLOGOUS ANTI-BCMA-CAR-TCRZ/4-1BB-EXPRESSING T-LYMPHOCYTES CART-BCMA: TNFRSF17 (TTD)
PACANALOTAMAB: TNFRSF17 (TTD)
BCMA CAR-T Cells: TNFRSF17 (TTD)
BCMA-UCART: TNFRSF17 (TTD)
LCAR-B38M CAR-T Cell: TNFRSF17 (TTD)
Anti-BCMA-CAR-transduced T cells: TNFRSF17 (TTD)
BCMA CART: TNFRSF17 (TTD)
AUTOLOGOUS ANTI-BCMA-CAR-4-1BB-CD3ZETA-EXPRESSING MEMORY T-LYMPHOCYTES BB21217: TNFRSF17 (TTD)
ORVACABTAGENE AUTOLEUCEL: TNFRSF17 (TTD)
P-BCMA-101: TNFRSF17 (TTD)
KITE-585: TNFRSF17 (TTD)
IM21 CART: TNFRSF17 (TTD)
Anti-BCMA CART Cells: TNFRSF17 (TTD)
BCMA-specific CAR-expressing T Lymphocytes: TNFRSF17 (TTD)
AUTOLOGOUS ANTI-BCMA-CAR-EXPRESSING CD4+/CD8+ T-LYMPHOCYTES FCARH143: TNFRSF17 (TTD)
Anti-CD19/BCMA CAR-T cells: TNFRSF17 (TTD); CD19 (TTD)
CART-19/BCMA: TNFRSF17 (TTD); CD19 (TTD)
BCMA CART and huCART19: TNFRSF17 (TTD); CD19 (TTD)
CD38 and BCMA CAR-T Cells: TNFRSF17 (TTD); CD38 (TTD)
AUTOLOGOUS BCMA/TACI-TARGETED CAR T CELLS AUTO2: TNFRSF17 (TTD); TNFRSF13B (TTD)
IDECABTAGENE VICLEUCEL: TNFRSF17 (binder; ChEMBL, TTD)
